Organism: Mus musculus
Source: Enrichr library MGI Mammalian Phenotype Level 4 2024
Set type: genes associated with a phenotype
Resource: http://www.informatics.jax.org/

Genes (19):
- Adm (adrenomedullin)
- Cbx6 (chromobox 6)
- Cmip (c-Maf inducing protein)
- Cog6 (component of oligomeric golgi complex 6)
- Enpp1 (ectonucleotide pyrophosphatase/phosphodiesterase 1)
- Glmp (glycosylated lysosomal membrane protein)
- H13 (histocompatibility 13)
- Jag1 (jagged 1)
- Jak1 (Janus kinase 1)
- Loxl2 (lysyl oxidase-like 2)
- Lpo (lactoperoxidase)
- Mfsd1 (major facilitator superfamily domain containing 1)
- MORC2
- Prmt7 (protein arginine N-methyltransferase 7)
- Pygl (liver glycogen phosphorylase)
- Rgn (regucalcin)
- Sh3pxd2a (SH3 and PX domains 2A)
- Slc20a2 (solute carrier family 20, member 2)
- Tulp4 (TUB like protein 4)

Set: Abnormal Liver Vasculature Morphology MP:0009820
